negative regulation of calcium ion import
Sus scrofa, Gene Ontology annotations

Any process that decreases the rate, frequency, or extent of the directed movement of calcium ions into a cell or organelle.

Identifier: GO:0090281
Parent terms: is a negative regulation of calcium ion transport; is a regulation of calcium ion import
Regulates: negatively regulates calcium ion import
Aspect: biological process
Evidence codes: IEA electronic annotation

Genes annotated directly (1):
- EPPIN: involved in, IEA
